Compound: levobunolol
Species: Homo sapiens
Database: Probes & Drugs

Targets (7):
- ADRB1 (adrenoceptor beta 1): antagonist; cellular pActivity 8.28; drug target
- ADRB2 (adrenoceptor beta 2): antagonist; cellular pActivity 9.18
- ADRB3 (adrenoceptor beta 3): cellular pActivity 6.53
- HTR1A (5-hydroxytryptamine receptor 1A): biochemical pActivity 6.05; cellular pActivity 5.66
- SIGMAR1 (sigma receptor chaperone 1): cellular pActivity 6.3
- SLC6A4 (solute carrier family 6 member 4): cellular pActivity 5.44
- TSHR (thyroid stimulating hormone receptor): biochemical pActivity 5.1
